Organism: Caenorhabditis elegans
Source: Gene Ontology annotations
Aspect: biological process
Evidence codes: IBA biological aspect of ancestor; IEA electronic annotation

Genes annotated directly (1):
- vps-36 (Vacuolar protein-sorting-associated protein 36): involved in, IBA; IEA

Genes annotated directly: involved in, IBA (5):
ego-2, vps-22, stam-1, vps-28, vps-25

GO term: protein transport to vacuole involved in ubiquitin-dependent protein catabolic process via the multivesicular body sorting pathway
The process of directing proteins towards the vacuole that contributes to protein catabolism via the multivesicular body (MVB) pathway.
Identifier: GO:0043328
Synonyms: protein targeting to vacuole during ubiquitin-dependent protein breakdown via the MVB pathway; protein targeting to vacuole during ubiquitin-dependent protein degradation via the MVB pathway; protein vacuolar targeting during ubiquitin-dependent protein catabolic process via the MVB pathway; protein vacuolar targeting during ubiquitin-dependent protein catabolism via the MVB pathway; protein-vacuolar targeting during ubiquitin-dependent protein breakdown via the MVB pathway; protein-vacuolar targeting during ubiquitin-dependent protein degradation via the MVB pathway
Parent terms: is a intracellular protein transport; is a late endosome to vacuole transport via multivesicular body sorting pathway; is a protein localization to vacuole; is a establishment of protein localization to vacuole; part of ubiquitin-dependent protein catabolic process via the multivesicular body sorting pathway
